Organism: Homo sapiens
Source: DisGeNET, all sources
Class: Disease or Syndrome

Score 0.1 to 0.3 (2):
CFTR IL17A

Score below 0.1, mostly text-mined (183):
IL1B, SMOX, HSPD1, TNF, NLRP3, CRP, CYBB, IL1A, CXCL8, IL10, IL18, LYZ, MUC1, SLC9A6, NOD2, SFTPA1, SFTPA2, ALB, CSF3, VCAN, DECR1, IL6, ITGAE, LCN2, MECP2,
MYD88, GNE, PF4, PIK3CA, PIK3CB, PIK3CD, PIK3CG, SFTPD, IL37, IL22, IL23A, TREM1, HGSNAT, ABO, ADAM10, APOE, APRT, AZU1, BAG1, BCHE, BSG, C3, CD5L, CD14, CD69,
CDK1, CEL, CHIT1, CHRNA7, ABCC2, CPB1, CXADR, DLD, DNASE1, DNMT1, DNMT3A, DPP4, RCAN1, EGR1, SERPINB1, FLT3, FN1, FPR1, GNAS, GRK6, CXCL1, CXCL2, HIF1A, HOXD13, HP,
CFI, IFNA1, IFNA13, IFNGR1, IGHG3, IL2, IL4, CXCR1, ITGAL, ITGAM, ITGB2, LGALS3, LIPE, SH2D1A, MBL2, MDM4, MAP3K5, MFAP1, MMP13, ABCC1, MSH3, NCF2, NEU1, NFKB1, OSM,
P2RX7, SERPINA1, POLD1, PTX3, RAC2, RARB, ROS1, SAFB, SARS1, SCN8A, SCT, CCL1, CCL2, SFTPC, SLC2A1, SLPI, SMPD1, SPTBN1, STAT3, TBCE, TEK, TLR2, TLR4, VCAM1, VEGFA,
WNT1, PXDN, CXCR4, SOCS1, MARCO, RIPK2, SOCS3, MAP3K6, CD163, MVP, MAEA, RTN3, YAP1, CXCR6, TNFSF13B, MORF4L1, SLC27A5, ESM1, ADAMTS13, WDHD1, SLC6A14, SIRT2, SIRT1, PADI4, SUMF2,
INTS1, IL17C, IL17B, NOX4, IL20, MBL3P, DYNC1LI1, BPIFA1, SARS2, MEG3, PGLYRP4, KLHL1, ACE2, CLEC7A, MMP28, WDR26, PARP9, NLRP12, CLEC6A, IL17F, DBA2, PGLYRP3, IL22RA2, IL17RE, IL34,
PLB1, COPD, IFNL2, MIR223, MIR328, SYCE1L, AD14, ALL2

Disease: Infectious Lung Disorder
UMLS: C0876973
